# Tbl1x (transducin beta like 1 X-linked) (part 1 of 3)

Organism: Mus musculus
Source: TFLink, small- and large-scale evidence

Targets (9157):
1110004F10Rik, 1500011B03Rik, 1600014C23Rik, 1700001O22Rik, 1700010I14Rik, 1700056E22Rik, 1700064H15Rik, 1700069L16Rik, 1810010H24Rik, 1810024B03Rik, 1810049J17Rik, 1810062G17Rik, 2010315B03Rik, 2210016L21Rik, 2310009B15Rik, 2310022A10Rik, 2310033P09Rik, 2310057M21Rik, 2310061I04Rik, 2410002F23Rik, 2610008E11Rik, 2610021A01Rik, 2810021J22Rik, 2810408A11Rik, 3110001I22Rik,
3110082J24Rik, 3300002I08Rik, 4833439L19Rik, 4921504E06Rik, 4930404H24Rik, 4930408O17Rik, 4930503L19Rik, 4930519P11Rik, 4930524J08Rik, 4930544D05Rik, 4930555F03Rik, 4930558K02Rik, 4931422A03Rik, 4931429L15Rik, 4933406P04Rik, 4933407L21Rik, 4933424G06Rik, 4933430I17Rik, 5530401A14Rik, 6430548M08Rik, 6430550D23Rik, 6820408C15Rik, 9030612E09Rik, 9430015G10Rik, 9530068E07Rik,
A230072I06Rik, A2m, A430033K04Rik, A730015C16Rik, A830005F24Rik, A930002H24Rik, A930004D18Rik, A930033H14Rik, AA474408, Aaas, Aacs, Aagab, Aak1, Aamdc, Aamp, Aar2, Aard, Aars1, Aars2, Aasdh, Aasdhppt, Aatf, Abat, Abca1, Abca17,
Abca2, Abca3, Abca4, Abca5, Abca7, Abca8a, Abca8b, Abcb1b, Abcb6, Abcb7, Abcb9, Abcc1, Abcc10, Abcd1, Abcd2, Abcd3, Abcd4, Abce1, Abcf1, Abcf2, Abcf3, Abcg1, Abcg2, Abhd10, Abhd11,
Abhd12, Abhd13, Abhd14a, Abhd14b, Abhd16a, Abhd17a, Abhd17c, Abhd18, Abhd3, Abhd4, Abhd6, Abi1, Abi2, Abitram, Abl2, Ablim1, Ablim2, Abr, Abracl, Abraxas1, Abraxas2, Abtb1, Abtb2, Abtb3, Acaa1a,
Acaa2, Acaca, Acad10, Acad11, Acad12, Acad8, Acad9, Acadl, Acadm, Acadsb, Acadvl, Acap3, Acat1, Acat2, Acbd4, Acbd5, Ache, Acin1, Acly, Acot1, Acot10, Acot11, Acot13, Acot2, Acot7,
Acot8, Acox1, Acox3, Acp1, Acp2, Acp6, Acsbg1, Acsf3, Acsl1, Acsl3, Acsl4, Acsl6, Acss1, Acss2, Actb, Actg1, Actl11, Actl6a, Actl6b, Actn1, Actn3, Actn4, Actr10, Actr1b, Actr2,
Actr3, Actr3b, Actr8, Acvr1, Acvr1b, Acvr2a, Acvr2b, Acyp1, Adam11, Adam12, Adam15, Adam17, Adam19, Adam22, Adam23, Adam9, Adamts1, Adamts17, Adamts18, Adamts20, Adamts3, Adamts6, Adamts8, Adamtsl2, Adamtsl4,
Adap1, Adar, Adarb1, Adarb2, Adat1, Adat3, Adck1, Adck5, Adcy3, Adcy9, Add1, Add3, Adgb, Adgra1, Adgra3, Adgrb1, Adgrb2, Adgrg1, Adgrl1, Adgrl3, Adh5, Adi1, Adipor1, Adipor2, Adnp,
Adnp2, Adora1, Adpgk, Adprm, Adprs, Adra1a, Adrb1, Adrm1, Adsl, Adss2, Aebp2, Afap1, Afdn, Aff1, Aff2, Aff4, Afg1l, Afg2a, Afg3l1, Afg3l2, Afp, Aftph, Agap1, Agap2, Agap3,
Agbl4, Agbl5, Agfg1, Aggf1, Agk, Agl, Ago1, Ago3, Ago4, Agpat1, Agpat3, Agpat4, Agpat5, Agps, Agrn, Agtpbp1, Agtrap, Ahctf1, Ahcyl1, Ahdc1, Ahi1, Ahsa1, Ahsa2, AI854703, Aicda,
Aif1l, Aifm1, Aig1, Aimp1, Aip, Airim, Ajm1, Ajuba, Ak1, Ak2, Ak3, Ak4, Ak6, Ak8, Ak9, Akap1, Akap10, Akap11, Akap13, Akap3, Akap6, Akap7, Akap8, Akap9, Akip1,
Akirin1, Akirin2, Akna, Aknad1, Akr1a1, Akr1b8, Akr1e1, Akt1, Akt1s1, Akt2, Akt3, Aktip, Alad, Alas1, Alcam, Aldh16a1, Aldh18a1, Aldh1l2, Aldh2, Aldh3a2, Aldh4a1, Aldh7a1, Aldh9a1, Aldoa, Alg1,
Alg10, Alg11, Alg12, Alg13, Alg14, Alg2, Alg3, Alg5, Alg8, Alg9, Alkbh1, Alkbh3, Alkbh4, Alkbh5, Alkbh7, Alkbh8, Alms1, Aloxe3, Alyref, Alyref2, Amacr, Ambra1, Amd1, Amdhd2, Amer1,
Amer2, Amigo2, Amigo3, Ammecr1, Ammecr1l, Amn1, Amotl1, Amotl2, Amph, Amz1, Amz2, Anapc1, Anapc10, Anapc11, Anapc13, Anapc15, Anapc16, Anapc2, Anapc4, Anapc5, Anapc7, Ang, Angel1, Angel2, Angptl2,
Angptl4, Ank2, Ank3, Ankef1, Ankfy1, Ankhd1, Ankib1, Ankle1, Ankle2, Ankra2, Ankrd10, Ankrd13a, Ankrd13b, Ankrd13c, Ankrd13d, Ankrd16, Ankrd17, Ankrd24, Ankrd26, Ankrd27, Ankrd29, Ankrd34a, Ankrd35, Ankrd39, Ankrd40,
Ankrd42, Ankrd44, Ankrd50, Ankrd52, Ankrd55, Ankrd6, Ankrd9, Anks1, Anks1b, Anks3, Ankzf1, Ano10, Ano3, Ano6, Anp32a, Anp32b, Antkmt, Antxr1, Anxa5, Anxa6, Aox1, Ap1b1, Ap1g1, Ap1g2, Ap1m1,
Ap1s1, Ap1s2, Ap2a1, Ap2a2, Ap2b1, Ap2m1, Ap2s1, Ap3b1, Ap3d1, Ap3m2, Ap3s1, Ap3s2, Ap4b1, Ap4e1, Ap4m1, Ap4s1, Ap5b1, Ap5m1, Ap5s1, Ap5z1, Apaf1, Apba1, Apba2, Apbb2, Apbb3,
Apc, Apc2, Apcdd1, Apeh, Apex1, Aph1a, Aph1b, Aph1c, Api5, Apip, Aplf, Aplp1, Apmap, Apobec4, Apoc1, Apoe, Apoo, App, Appbp2, Appl1, Appl2, Aptx, Aqp11, Aqp9, Aqr,
Arap1, Arap2, Arb2a, Arc, Arcn1, Arel1, Arf1, Arf2, Arf4, Arf5, Arf6, Arfgap1, Arfgap2, Arfgap3, Arfgef2, Arfgef3, Arfip1, Arfip2, Arfrp1, Arglu1, Arhgap1, Arhgap11a, Arhgap17, Arhgap18, Arhgap19,
Arhgap20, Arhgap21, Arhgap22, Arhgap24, Arhgap26, Arhgap28, Arhgap32, Arhgap35, Arhgap39, Arhgap4, Arhgap44, Arhgdia, Arhgdib, Arhgdig, Arhgef1, Arhgef10, Arhgef12, Arhgef17, Arhgef18, Arhgef19, Arhgef2, Arhgef26, Arhgef28, Arhgef37, Arhgef4,
Arhgef40, Arhgef7, Arhgef9, Arid1a, Arid1b, Arid2, Arid3a, Arid3b, Arih1, Arih2, Ark2c, Ark2n, Arl13b, Arl14ep, Arl15, Arl16, Arl2, Arl2bp, Arl3, Arl4a, Arl4c, Arl4d, Arl5b, Arl6ip1, Arl6ip4,
Arl6ip5, Arl6ip6, Arl8a, Arl8b, Armc1, Armc10, Armc2, Armc6, Armc7, Armc8, Armcx1, Armcx4, Armcx5, Armh1, Armh3, Armh4, Arnt, Arnt2, Arpc1a, Arpc2, Arpc3, Arpc4, Arpc5, Arpc5l, Arpp19,
Arpp21, Arrb1, Arrb2, Arrdc3, Arrdc4, Arsa, Arsg, Arsi, Arsk, Arv1, Arvcf, Arx, Asah1, Asb1, Asb13, Asb15, Asb3, Asb4, Asb6, Asb7, Asb8, Ascc1, Ascc2, Ascc3, Ascl4,
Asf1a, Asf1b, Ash1l, Ash2l, Asic1, Asic2, Asl, Asnsd1, Aspdh, Asph, Asphd2, Aspscr1, Asrgl1, Aste1, Astn1, Asxl1, Asxl2, Asxl3, Atad2, Atad2b, Atad3a, Atad5, Atat1, Atcay, Ate1,
Atf1, Atf2, Atf4, Atf5, Atf6, Atf6b, Atf7, Atf7ip, Atg10, Atg101, Atg12, Atg13, Atg14, Atg16l1, Atg16l2, Atg2a, Atg2b, Atg3, Atg4a, Atg4b, Atg4c, Atg4d, Atg5, Atg7, Atg9a,
Atl1, Atl2, Atm, Atmin, Atn1, Atosa, Atosb, Atp10d, Atp11a, Atp11b, Atp11c, Atp13a1, Atp13a2, Atp13a3, Atp1a1, Atp1a3, Atp1b1, Atp1b2, Atp1b3, Atp23, Atp2b1, Atp2b2, Atp2b4, Atp2c1, Atp5f1a,
Atp5f1b, Atp5f1c, Atp5f1d, Atp5if1, Atp5mc1, Atp5mc2, Atp5mc3, Atp5me, Atp5mf, Atp5mg, Atp5mj, Atp5pb, Atp5pd, Atp5pf, Atp5po, Atp6ap1, Atp6ap2, Atp6v0a1, Atp6v0b, Atp6v0c, Atp6v0d1, Atp6v0e, Atp6v0e2, Atp6v1a, Atp6v1b2,
Atp6v1d, Atp6v1e2, Atp6v1f, Atp6v1h, Atp7a, Atp7b, Atp8a1, Atp8a2, Atp8b2, Atp9a, Atp9b, Atpaf1, Atpaf2, Atr, Atraid, Atrip, Atrn, Atrnl1, Atxn1, Atxn10, Atxn1l, Atxn2, Atxn2l, Atxn3, Atxn7l1,
Atxn7l2, Atxn7l3, Atxn7l3b, AU041133, Auh, Aup1, Aurka, Aurkaip1, Auts2, Avpi1, AW146154, AW551984, AW554918, Axdnd1, Axin1, Axin2, AY074887, Azi2, Azin1, Azin2, B230104I21Rik, B2m, B3galnt1, B3galnt2, B3galt1,
B3galt2, B3galt4, B3galt5, B3galt6, B3gat1, B3gat2, B3gnt2, B3gnt5, B430218F22Rik, B4galnt1, B4galnt3, B4galnt4, B4galt1, B4galt2, B4galt3, B4galt4, B4galt5, B4galt7, B4gat1, B9d1, B9d2, Babam2, Bacc1, Bace1, Bach1,
Bach2, Bad, Bag1, Bag2, Bag4, Bag5, Bag6, Bahcc1, Bahd1, Baiap2, Baiap2l2, Baiap3, Bambi, Banf1, Banp, Bap1, Bax, Baz1b, Baz2b, Bbc3, Bbof1, Bbs10, Bbs12, Bbs5, Bbs7,
Bbs9, BC025920, BC049762, BC106179, Bcan, Bcap31, Bcar1, Bcar3, Bcas2, Bcas3, Bccip, Bckdha, Bckdhb, Bcl11a, Bcl11b, Bcl2, Bcl2l1, Bcl2l11, Bcl2l12, Bcl2l13, Bcl6, Bcl7a, Bcl7c, Bcl9, Bcl9l,
Bclaf1, Bclaf3, Bcor, Bcorl1, Bcr, Bcs1l, Bdnf, Bdp1, Becn1, Bend3, Bend4, Bend7, Bet1, Bet1l, Bfar, Bhlhb9, Bhlhe22, Bhlhe40, Bicd1, Bicd2, Bicdl1, Birc2, Birc5, Birc6, Bivm,
Blcap, Blm, Blmh, Bloc1s1, Bloc1s2, Bloc1s3, Bloc1s4, Bltp1, Bltp3a, Blvra, Blvrb, Blzf1, Bmerb1, Bmf, Bmi1, Bmp1, Bmp2k, Bmpr1a, Bmpr1b, Bmyc, Bnip1, Bnip2, Bod1, Bod1l, Bola1,
Bola2, Bola3, Bop1, Bora, Borcs6, Borcs8, Bpgm, Bphl, Bpi, Bpnt1, Bptf, Braf, Brap, Brat1, Brca1, Brca2, Brcc3, Brd1, Brd10, Brd2, Brd3, Brd4, Brd7, Brd8, Brd9,
Brf1, Bri3bp, Brinp1, Brinp2, Brip1, Brix1, Brk1, Brme1, Brms1, Brms1l, Brpf1, Brpf3, Brsk1, Brwd1, Bscl2, Bsdc1, Bsg, Bsn, Btaf1, Btbd10, Btbd17, Btbd2, Btbd3, Btbd6, Btbd7,
Btbd8, Btf3, Btf3l4, Btg1, Btg3, Btrc, Bub1b, Bub3, Bud13, Bud23, Bud31, Bysl, Bzw1, C1d, C1galt1, C1galt1c1, C1qbp, C1ql4, C1qtnf1, C1qtnf4, C1qtnf5, C2, C2cd2, C2cd2l, C2cd3,
C2cd4c, C2cd5, Ca11, Ca7, Caap1, Cab39, Cabcoco1, Cabin1, Cabp1, Cabyr, Cacfd1, Cachd1, Cacna1a, Cacna1b, Cacna1e, Cacna1g, Cacna1h, Cacna1i, Cacna2d2, Cacnb1, Cacnb3, Cacnb4, Cacng2, Cacng7, Cactin,
Cacul1, Cacybp, Cad, Cadm1, Cadm2, Cadm3, Cadm4, Cadps, Cage1, Calb2, Calcoco1, Calm1, Calm2, Calm3, Calr, Calr3, Calu, Camk1d, Camk1g, Camk2a, Camk2b, Camk2d, Camk2g, Camk2n2, Camkk1,
Camkmt, Camkv, Caml, Camsap1, Camsap2, Camta1, Camta2, Cand2, Cant1, Cap1, Capn10, Capn15, Capn2, Capn5, Caprin1, Caprin2, Capza1, Capza2, Capzb, Card19, Carf, Carhsp1, Carm1, Carmil1, Carmil3,
Carnmt1, Cars1, Cars2, Casc3, Casd1, Caskin1, Caskin2, Casp2, Casp3, Casp8ap2, Casq1, Castor2, Casz1, Catsper2, Catspere2, Catsperg1, Cav2, Cbarp, Cbfa2t2, Cbfb, Cbl, Cblb, Cbll1, Cbln1, Cbln2,
Cbln3, Cbr1, Cbr4, Cbs, Cbx1, Cbx4, Cbx5, Cbx6, Cbx7, Cbx8, Cc2d1a, Cc2d1b, Cc2d2a, Ccar1, Ccar2, Ccbe1, Ccdc106, Ccdc107, Ccdc12, Ccdc126, Ccdc127, Ccdc13, Ccdc134, Ccdc136, Ccdc137,
Ccdc138, Ccdc14, Ccdc146, Ccdc148, Ccdc149, Ccdc15, Ccdc150, Ccdc157, Ccdc158, Ccdc159, Ccdc163, Ccdc167, Ccdc171, Ccdc174, Ccdc18, Ccdc181, Ccdc184, Ccdc186, Ccdc190, Ccdc191, Ccdc192, Ccdc200, Ccdc22, Ccdc25, Ccdc28a,
Ccdc28b, Ccdc30, Ccdc34, Ccdc39, Ccdc43, Ccdc47, Ccdc51, Ccdc57, Ccdc59, Ccdc6, Ccdc61, Ccdc62, Ccdc66, Ccdc71, Ccdc71l, Ccdc74a, Ccdc77, Ccdc82, Ccdc85c, Ccdc86, Ccdc87, Ccdc88a, Ccdc88c, Ccdc9, Ccdc92,
Ccdc92b, Ccdc97, Ccdc9b, Cchcr1, Ccl2, Ccm2, Ccn2, Ccna1, Ccna2, Ccnc, Ccnd2, Ccnd3, Ccndbp1, Ccne1, Ccne2, Ccnf, Ccng1, Ccnh, Ccni, Ccnj, Ccnl1, Ccnl2, Ccno, Ccnq, Ccnt2,
Ccny, Ccp110, Ccpg1, Ccs, Ccsap, Ccser1, Ccser2, Cct2, Cct4, Cct8, Ccz1, Cd151, Cd164, Cd1d1, Cd24a, Cd276, Cd2ap, Cd2bp2, Cd47, Cd55, Cd63, Cd68, Cd81, Cd99l2, Cdadc1,
Cdan1, Cdc123, Cdc14a, Cdc16, Cdc20, Cdc25a, Cdc25b, Cdc26, Cdc27, Cdc34, Cdc37, Cdc37l1, Cdc42bpa, Cdc42bpb, Cdc42ep3, Cdc42se1, Cdc42se2, Cdc45, Cdc50a, Cdc5l, Cdc6, Cdc7, Cdc73, Cdca2, Cdca3,
Cdca4, Cdca5, Cdca7l, Cdca8, Cdh10, Cdh13, Cdh2, Cdh22, Cdh23, Cdh24, Cdh4, Cdin1, Cdip1, Cdipt, Cdiptos, Cdk10, Cdk11b, Cdk12, Cdk13, Cdk14, Cdk17, Cdk19, Cdk2, Cdk20, Cdk2ap1,
Cdk2ap2, Cdk4, Cdk5, Cdk5r1, Cdk5r2, Cdk5rap1, Cdk5rap2, Cdk5rap3, Cdk7, Cdk8, Cdk9, Cdkal1, Cdkl3, Cdkn1a, Cdkn1b, Cdkn2aip, Cdkn2d, Cdnf, Cdon, Cdpf1, Cds1, Cds2, Cdt1, Cdv3, Cebpa,
Cebpd, Cebpz, Cebpzos, Cecr2, Celf1, Celf2, Celf3, Celf4, Celf5, Celf6, Celsr3, Cemip, Cemip2, Cenatac, Cend1, Cenpa, Cenpb, Cenpc1, Cenpe, Cenpi, Cenpl, Cenpm, Cenpn, Cenpo, Cenpp,
Cenps, Cenpt, Cenpu, Cenpv, Cenpw, Cenpx, Cep104, Cep112, Cep120, Cep126, Cep128, Cep131, Cep135, Cep152, Cep162, Cep164, Cep170, Cep170b, Cep19, Cep192, Cep20, Cep250, Cep290, Cep295, Cep295nl,
Cep350, Cep41, Cep44, Cep57l1, Cep63, Cep70, Cep76, Cep78, Cep83, Cep85, Cep89, Cep95, Cep97, Cept1, Cercam, Cers1, Cert1, Ces1e, Cetn2, Cetn3, Cetn4, Cfap184, Cfap20, Cfap210, Cfap221,
Cfap251, Cfap263, Cfap298, Cfap299, Cfap300, Cfap36, Cfap410, Cfap44, Cfap45, Cfap46, Cfap52, Cfap54, Cfap58, Cfap61, Cfap69, Cfap74, Cfap97, Cfap97d2, Cfdp1, Cfl2, Cflar, Cggbp1, Cgn, Cgref1, Cgrrf1,
Chac2, Chadl, Chaf1b, Chchd1, Chchd2, Chchd2l2, Chchd3, Chchd4, Chchd5, Chchd6, Chchd7, Chd1, Chd1l, Chd2, Chd3, Chd4, Chd5, Chd6, Chd7, Chd8, Chd9, Chek1, Chek2, Cherp, Chfr,
Chga, Chic1, Chic2, Chid1, Chkb, Chmp1a, Chmp2a, Chmp2b, Chmp3, Chmp4b, Chmp5, Chmp6, Chmp7, Chn1, Chodl, Chordc1, Chp1, Chpf, Chpt1, Chrm2, Chrm3, Chrna7, Chrne, Chst10, Chst11,
Chst12, Chst14, Chst8, Chsy1, Chsy3, Chtf8, Chtop, Chuk, Churc1, Ciao1, Ciao2a, Ciao2b, Ciao3, Ciapin1, Ciart, Cib1, Cibar1, Cic, Cilk1, Cimap2, Cimip2c, Cinp, Cip2a, Cipc, Cirbp,
Cirsr, Cisd1, Cisd2, Cisd3, Cish, Cit, Cited2, Ciz1, Ckap2, Ckap4, Ckap5, Cklf, Cks1b, Cks2, Clasp1, Clasrp, Clba1, Clcc1, Clcn2, Clcn3, Clcn4, Clcn5, Clcn6, Clcn7, Cldn12,
Cldn20, Cldn34c1, Cldn7, Cldnd1, Clec16a, Clhc1, Clic4, Clint1, Clip1, Clip3, Clk2, Clk3, Clk4, Clmp, Cln3, Cln5, Cln6, Cln8, Clns1a, Clock, Clp1, Clpb, Clpp, Clptm1, Clptm1l,
Clstn1, Clta, Cltb, Cltc, Clu, Cluh, Clvs1, Clybl, Cmas, Cmc1, Cmc2, Cmc4, Cmklr2, Cmss1, Cmtm4, Cmtr1, Cmtr2, Cnbd2, Cnbp, Cnep1r1, Cnih1, Cnih2, Cnih3, Cnih4, Cnksr2,
Cnksr3, Cnn3, Cnnm2, Cnnm3, Cnnm4, Cnot1, Cnot10, Cnot11, Cnot12, Cnot2, Cnot3, Cnot4, Cnot6, Cnot6l, Cnot7, Cnot8, Cnp, Cnppd1, Cnpy3, Cnr1, Cnrip1, Cnst, Cntd1, Cntln, Cntn1,
Cntn2, Cntn5, Cntnap2, Cntrl, Cntrob, Coa3, Coa4, Coa5, Coa6, Coa7, Coa8, Coasy, Cobl, Cobll1, Coch, Cog2, Cog3, Cog5, Cog6, Cog7, Cog8, Coil, Col16a1, Col19a1, Col1a1,
Col25a1, Col27a1, Col4a2, Col5a1, Colgalt1, Commd1, Commd1b, Commd2, Commd3, Commd4, Commd5, Commd6, Commd7, Commd8, Commd9, Comtd1, Cop1, Copa, Copb2, Cope, Copg1, Copg2, Coprs, Cops2, Cops3,
Cops4, Cops5, Cops6, Cops7a, Cops7b, Cops8, Cops9, Copz1, Coq10b, Coq2, Coq3, Coq4, Coq5, Coq6, Coq8a, Coq8b, Coq9, Coro1a, Coro1b, Coro1c, Coro2a, Coro7, Cotl1, Cox10, Cox11,
Cox14, Cox15, Cox16, Cox17, Cox18, Cox19, Cox20, Cox4i1, Cox5a, Cox5b, Cox5b-ps, Cox6a1, Cox6c, Cox7a2, Cox7a2l, Cox7b, Cox7c, Cox8a, Coxfa4, Cpap, Cpd, Cpe, Cpeb1, Cpeb2, Cpeb3,
Cpeb4, Cplane1, Cplane2, Cplx1, Cpne1, Cpne2, Cpne4, Cpne5, Cpox, Cpped1, Cpsf1, Cpsf2, Cpsf4, Cpsf6, Cptp, Cr1l, Cracd, Cracdl, Cramp1, Crat, Crb1, Crbn, Crcp, Creb1, Creb3,
Creb3l2, Creb5, Crebl2, Crebrf, Crebzf, Creld1, Creld2, Crem, Crim1, Crip2, Cript, Crk, Crlf3, Crls1, Crmp1, Crnkl1, Crocc, Crot, Crtac1, Crtc1, Crtc2, Cry1, Crybb1, Cryl1, Cryz,
Cryzl1, Csde1, Cse1l, Csf1, Csgalnact1, Csgalnact2, Csk, Csmd1, Csnk1a1, Csnk1d, Csnk1e, Csnk1g1, Csnk1g2, Csnk1g3, Csnk2a1, Csnk2a2, Csnk2b, Cspp1, Csrnp1, Csrnp2, Csrnp3, Csrp1, Cst3, Cstb, Cstf2,
Cstf2t, Cstf3, Ctbp1, Ctbp2, Ctc1, Ctcf, Ctdnep1, Ctdp1, Ctdsp1, Ctdsp2, Ctdspl, Ctdspl2, Cth, Ctif, Ctnna1, Ctnna3, Ctnnb1, Ctnnbip1, Ctnnbl1, Ctnnd1, Ctnnd2, Ctns, Ctps1, Ctr9, Ctsa,
Ctsd, Ctsl, Cttn, Cttnbp2, Cttnbp2nl, Ctu1, Ctu2, Ctxn1, Cuedc1, Cuedc2, Cul1, Cul2, Cul3, Cul4a, Cul4b, Cul5, Cul9, Cuta, Cutc, Cux1, Cux2, Cwc15, Cwc25, Cwc27, Cwf19l1,
Cwf19l2, Cx3cl1, Cxcl5, Cxxc1, Cxxc4, Cxxc5, Cyb561, Cyb561a3, Cyb561d1, Cyb561d2, Cyb5a, Cyb5b, Cyb5d1, Cyb5r4, Cyb5rl, Cybc1, Cycs, Cyfip1, Cyfip2, Cyhr1, Cyld, Cyp1b1, Cyp2u1, Cyp39a1, Cyp4x1,
Cyp51, Cyren, Cyria, Cyrib, Cys1, Cysrt1, Cystm1, Cyth1, Czib, D130043K22Rik, D17H6S53E, D2hgdh, D330020A13Rik, D3Ertd751e, D430041D05Rik, D5Ertd579e, D630045J12Rik, D7Ertd443e, D930048N14Rik, Daam1, Dab1, Dach2, Dact1, Dad1, Dag1,
Dagla, Daglb, Dalrd3, Dap, Dap3, Dapk1, Dapk3, Dars2, Dazap1, Dbf4, Dbi, Dbil5, Dbn1, Dbndd2, Dbnl, Dbp, Dbr1, Dbt, Dcaf1, Dcaf10, Dcaf13, Dcaf17, Dcaf5, Dcaf6, Dcaf8,
Dcakd, Dcbld1, Dcbld2, Dcdc2a, Dchs2, Dck, Dclk1, Dclk2, Dclre1b, Dcp1a, Dcp1b, Dcp2, Dcph1, Dcps, Dctd, Dctn1, Dctn2, Dctn3, Dctn5, Dctn6, Dctpp1, Dcun1d2, Dcun1d3, Dcun1d4, Dda1,
Ddah2, Ddb1, Ddb2, Ddhd1, Ddhd2, Ddi2, Ddias, Ddit3, Ddit4, Ddit4l, Ddn, Ddost, Ddr1, Ddrgk1, Ddx1, Ddx10, Ddx17, Ddx18, Ddx19a, Ddx19b, Ddx20, Ddx23, Ddx24, Ddx25, Ddx27,
Ddx31, Ddx39a, Ddx3x, Ddx41, Ddx42, Ddx43, Ddx46, Ddx47, Ddx49, Ddx50, Ddx51, Ddx52, Ddx54, Ddx55, Ddx56, Ddx6, Decr1, Decr2, Dedd, Dedd2, Def8, Degs1, Dek, Dele1, Dennd11,
Dennd1a, Dennd1b, Dennd2a, Dennd2b, Dennd3, Dennd4a, Dennd4c, Dennd5b, Dennd6a, Dennd6b, Denr, Depdc5, Depdc7, Derl1, Derl2, Derl3, Derpc, Des, Desi1, Desi2, Det1, Dexi, Dffa, Dffb, Dgat1,
Dgat2, Dgcr6, Dgcr8, Dgkd, Dgkg, Dgki, Dgkq, Dgkz, Dglucy, Dguok, Dhcr24, Dhcr7, Dhdds, Dhodh, Dhrs1, Dhrs11, Dhrs13, Dhrs7, Dhrs7b, Dhx15, Dhx16, Dhx29, Dhx30, Dhx32, Dhx34,
Dhx35, Dhx36, Dhx37, Dhx38, Dhx57, Dhx8, Dhx9, Diablo, Diaph1, Dicer1, Dido1, Dimt1, Dip2a, Dip2b, Dip2c, Dipk1a, Dipk1b, Dipk2a, Diras1, Dis3, Dis3l, Dis3l2, Disc1, Disp2, Disp3,
Dixdc1, Dkc1, Dlat, Dld, Dlec1, Dlg1, Dlg2, Dlg3, Dlg4, Dlgap1, Dlgap2, Dlgap3, Dlgap4, Dlk2, Dll3, Dlst, Dlx1, Dlx2, Dlx5, Dmac1, Dmac2l, Dmap1, Dmd, Dmp1, Dmwd,
Dmxl1, Dmxl2, Dna2, Dnaaf1, Dnaaf10, Dnaaf19, Dnaaf4, Dnaaf5, Dnah5, Dnah6, Dnah9, Dnai1, Dnai2, Dnai3, Dnai4, Dnai7, Dnaja1, Dnaja2, Dnaja3, Dnaja4, Dnajb11, Dnajb12, Dnajb14, Dnajb2, Dnajb4,
Dnajb5, Dnajb6, Dnajb9, Dnajc1, Dnajc11, Dnajc12, Dnajc13, Dnajc14, Dnajc15, Dnajc16, Dnajc17, Dnajc18, Dnajc19, Dnajc2, Dnajc21, Dnajc24, Dnajc25, Dnajc27, Dnajc28, Dnajc30, Dnajc4, Dnajc5, Dnajc7, Dnajc8, Dnajc9,
Dnal1, Dnal4, Dnali1, Dnase1l1, Dnhd1, Dnm1, Dnm1l, Dnmt1, Dnmt3a, Dnmt3b, Dnph1, Dnttip1, Dnttip2, Doc2b, Dock3, Dock4, Dock6, Dohh, Dok7, Dolk, Donson, Dop1a, Dop1b, Dot1l, Dpagt1,
Dpf1, Dpf2, Dpf3, Dph1, Dph2, Dph3, Dph6, Dph7, Dpm1, Dpm2, Dpm3, Dpp10, Dpp3, Dpp6, Dpp7, Dpp9, Dpy19l1, Dpy19l3, Dpy19l4, Dpy30, Dpysl2, Dpysl3, Dpysl4, Dpysl5, Dram1,
Dram2, Drap1, Draxin, Drc1, Drc10, Drc2, Drc4, Drc8, Drg1, Drg2, Drosha, Dscam, Dse, Dsn1, Dst, Dstn, Dstyk, Dtd2, Dthd1, Dtl, Dtnbp1, Dtwd1, Dtwd2, Dtx1, Dtx2,
Dtx3, Dtymk, Dus1l, Dus2, Dus4l, Dusp1, Dusp10, Dusp13, Dusp14, Dusp15, Dusp16, Dusp18, Dusp2, Dusp23, Dusp26, Dusp28, Dusp4, Dusp6, Dusp7, Dusp8, Dut, Dvl1, Dvl2, Dvl3, Dxo,
Dydc1, Dym, Dync1h1, Dync1i2, Dync1li1, Dync2h1, Dync2i1, Dync2li1, Dynll1, Dynll2, Dynlrb1, Dynlrb2, Dynlt1, Dynlt2b, Dyrk1a, Dyrk1b, Dyrk2, Dyrk3, Dzank1, Dzip1, Dzip3, E2f3, E2f4, E2f5, E2f6,
E2f7, E4f1, Eaf1, Eaf2, Eapp, Ears2, Ebag9, Ebf2, Ebf4, Ebp, Ebpl, Ecd, Ece1, Ece2, Ech1, Echdc1, Echdc3, Echs1, Eci1, Eci2, Ecpas, Edc3, Edc4, Edem1, Edem2,
Edem3, Edf1, Edil3, Ednrb, Edrf1, Eea1, Eed, Eef1a1, Eef1a2, Eef1akmt1, Eef1akmt2, Eef1akmt3, Eef1akmt4, Eef1b2, Eef1d, Eef1g, Eef2, Eef2k, Eef2kmt, Eefsec, Eeig2, Eepd1, Efcab14, Efcab6, Efcab7,
Efhc1, Efhd2, Efl1, Efna3, Efna4, Efna5, Efnb1, Efnb2, Efnb3, Efr3a, Eftud2, Egf, Egfl7, Egln1, Egln2, Egr1, Egr2, Egr4, Ehbp1, Ehd1, Ehd3, Ehd4, Ehmt1, Ehmt2, Ei24,
Eid1, Eid2, Eid2b, Eif1, Eif1ad, Eif1b, Eif2a, Eif2ak1, Eif2ak4, Eif2b1, Eif2b2, Eif2b3, Eif2b4, Eif2b5, Eif2d, Eif2s1, Eif3a, Eif3b, Eif3d, Eif3f, Eif3g, Eif3h, Eif3i, Eif3j1, Eif3k,
Eif3l, Eif4a1, Eif4a2, Eif4a3, Eif4b, Eif4e, Eif4e3, Eif4ebp2, Eif4enif1, Eif4g1, Eif4g2, Eif4g3, Eif4h, Eif5, Eif5a, Eif5a2, Eif5b, Eif6, Elac1, Elac2, Elapor1, Elapor2, Elavl2, Elavl3, Elf1,
Elf2, Elfn1, Elfn2, Elk1, Elk4, Elmo1, Elmo2, Elmod2, Elmod3, Eln, Eloa, Elob, Eloc, Elof1, Elovl2, Elovl4, Elovl5, Elovl6, Elovl7, Elp1, Elp2, Elp3, Elp4, Elp5, Elp6,
Emc1, Emc10, Emc2, Emc3, Emc4, Emc6, Emc7, Emc8, Emd, Eme1, Eme2, Emg1, Eml2, Eml4, Eml6, Emp1, Emsy, Emx1, Emx2, Enah, Enc1, Endog, Endov, Engase, Enkd1,
Eno1, Eno2, Eno4, Enoph1, Enox1, Enox2, Enpp4, Ensa, Entpd1, Entpd2, Entpd5, Entpd7, Entr1, Entrep1, Entrep2, Entrep3, Eny2, Ep300, Ep400, Epb41, Epb41l1, Epb41l2, Epb41l3, Epb41l4a, Epb41l4b,
Epb41l5, Epc1, Epc2, Epdr1, Epg5, Epha2, Epha3, Epha5, Epha6, Epha7, Ephb1, Ephb2, Ephb3, Ephb4, Ephb6, Ephx4, Epm2a, Epm2aip1, Epn1, Epo, Eprs1, Eps15, Eps15l1, Eps8, Eral1,
Erbb3, Erbb4, Erbin, Erc1, Erc2, Ercc1, Ercc2, Ercc3, Ercc4, Ercc5, Ercc6l, Ercc8, Erg28, Ergic1, Ergic2, Ergic3, Erh, Eri1, Erich2, Erlec1, Erlin1, Erlin2, Ermp1, Ern1, Ero1a,
Ero1b, Erp44, Errfi1, Esco1, Esco2, Esd, Esf1, Espl1, Esrra, Esyt1, Esyt2, Etaa1, Etf1, Etfa, Etfb, Etfbkmt, Etfdh, Etfrf1, Ethe1, Etnk1, Etnk2, Ets1, Ets2, Etv1, Etv3,
Etv4, Etv5, Etv6, Evc2, Evi5, Evi5l, Evl, Ewsr1, Exd1, Exd2, Exo5, Exoc1, Exoc2, Exoc3l4, Exoc4, Exoc5, Exoc6, Exoc6b, Exoc7, Exoc8, Exog, Exosc1, Exosc10, Exosc2, Exosc3,
Exosc4, Exosc5, Exosc7, Exosc8, Exosc9, Ext1, Ext2, Extl1, Extl2, Extl3, Eya1, Eya3, Ezh1, Ezh2, F2r, F3, F8a, Fa2h, Faah, Faap100, Faap20, Faap24, Fabp7, Fads2, Fads6,
Faf1, Faf2, Fahd1, Faim, Fam110a, Fam110b, Fam114a2, Fam117a, Fam120a, Fam120b, Fam120c, Fam124a, Fam131a, Fam131b, Fam133b, Fam135a, Fam135b, Fam13b, Fam13c, Fam149a, Fam149b, Fam151b, Fam161b, Fam162a, Fam163b,
Fam167a, Fam168a, Fam169a, Fam171a1, Fam171a2, Fam171b, Fam174a, Fam174b, Fam181b, Fam184a, Fam184b, Fam185a, Fam193a, Fam193b, Fam204a, Fam20a, Fam20b, Fam20c, Fam216a, Fam217b, Fam219a, Fam219b, Fam220a, Fam222a, Fam222b,
Fam227b, Fam229b, Fam234a, Fam234b, Fam241b, Fam32a, Fam3a, Fam3c, Fam43b, Fam50a, Fam53a, Fam53b, Fam53c, Fam72a, Fam76a, Fam78a, Fam78b, Fam81a, Fam89b, Fam8a1, Fam90a1b, Fam91a1, Fam98a, Fam98b, Fam98c,
Fan1, Fanca, Fancb, Fancc, Fancd2, Fance, Fancf, Fank1, Far1, Farp1, Farp2, Farsb, Fasn, Fastk, Fastkd1, Fastkd2, Fastkd3, Fastkd5, Fat1, Fau, Faxc, Fbf1, Fbh1, Fbl, Fbn2,
Fbxl12, Fbxl13, Fbxl14, Fbxl16, Fbxl18, Fbxl19, Fbxl20, Fbxl3, Fbxl4, Fbxl5, Fbxl6, Fbxl7, Fbxl8, Fbxl9, Fbxo10, Fbxo11, Fbxo16, Fbxo21, Fbxo24, Fbxo28, Fbxo3, Fbxo30, Fbxo31, Fbxo33, Fbxo34,
Fbxo36, Fbxo38, Fbxo4, Fbxo41, Fbxo42, Fbxo45, Fbxo46, Fbxo47, Fbxo48, Fbxo5, Fbxo6, Fbxo7, Fbxo8, Fbxo9, Fbxw11, Fbxw2, Fbxw7, Fbxw8, Fbxw9, Fcf1, Fcho1, Fchsd1, Fchsd2, Fcor, Fcsk,
Fdps, Fdx2, Fdxacb1, Fdxr, Fech, Fem1a, Fem1b, Fen1, Fermt2, Ferry3, Fez1, Fezf2, Fgd1, Fgd3, Fgd4, Fgd6, Fgf13, Fgf18, Fgf2, Fgf9, Fgfr1, Fgfr1op2, Fgfr2, Fgfr3, Fgl2,
Fhad1, Fhip1b, Fhip2a, Fhit, Fhl1, Fhl2, Fhl4, Fhod1, Fhod3, Fibcd1, Fibp, Ficd, Fign, Fignl1, Filip1, Fip1l1, Fis1, Fitm2, Fiz1, Fjx1, Fkbp14, Fkbp15, Fkbp1a, Fkbp1b, Fkbp3,
Fkbp5, Fkbp9, Fkbpl, Fktn, Flad1, Flcn, Flii, Flna, Flnb, Flrt2, Flrt3, Flvcr1, Flywch1, Flywch2, Fmc1, Fmnl1, Fmnl3, Fmr1, Fn1, Fn3k, Fn3krp, Fnbp1, Fnbp1l, Fnbp4, Fndc1,
Fndc11, Fndc3a, Fndc3b, Fndc4, Fndc7, Fndc9, Fnip1, Fnip2, Fnta, Fntb, Focad, Fos, Fosb, Fosl2, Foxa3, Foxg1, Foxj1, Foxj2, Foxj3, Foxk1, Foxk2, Foxn2, Foxn3, Foxo4, Foxo6,
Foxp1, Foxp2, Foxp4, Foxred1, Foxred2, Fpgt, Fra10ac1, Fras1, Frat1, Frat2, Frem1, Frem2, Frg1, Frg2f1, Frmd4a, Frmd4b, Frmd6, Frmd8, Frmpd1, Frs2, Frs3, Fry, Fryl, Fscn1, Fsd1,
Fsip1, Fstl5, Fth1, Ftl1, Fto, Ftsj3, Fubp1, Fubp3, Fuca1, Fus, Fut10, Fut8, Fuz, Fv1, Fxn, Fxr1, Fxr2, Fyco1, Fyn, Fyttd1, Fzd1, Fzd10, Fzd4, Fzd5, Fzd8,
Fzd9, G2e3, G3bp2, G6pc3, G6pdx, Gaa, Gab1, Gab2, Gabarap, Gabarapl2, Gabbr1, Gabpa, Gabpb1, Gabpb2, Gabra1, Gabra2, Gabra4, Gabrb1, Gabrb2, Gabrb3, Gabrg3, Gad1, Gad2, Gadd45a, Gadd45g,
Gak, Gal3st3, Gale, Galk1, Galk2, Galm, Galnt10, Galnt11, Galnt13, Galnt18, Galnt2, Galnt9, Galntl6, Galt, Gamt, Gan, Ganc, Gap43, Gapdh, Gapvd1, Gar1, Garem1, Garem2, Garin5a, Garnl3,
Garre1, Gars1, Gart, Gas1, Gas2, Gas2l1, Gas2l3, Gas7, Gatad2a, Gatad2b, Gatb, Gatc, Gatd3a, Gbf1, Gbp11, Gbp7, Gcc1, Gcc2, Gch1, Gclc, Gclm, Gcn1, Gcnt2, Gcsh, Gdap1,
Gdap1l1, Gdap2, Gde1, Gdf1, Gdf10, Gdf11, Gdf9, Gdi1, Gdpd1, Gdpd5, Gdpgp1, Gemin2, Gemin5, Gemin6, Gemin7, Gemin8, Gen1, Get1, Get3, Get4, Gfer, Gfm1, Gfm2, Gfod1, Gfpt1,
Gfpt2, Gfra1, Gfra4, Gfus, Gga1, Gga3, Ggct, Ggcx, Ggh, Ggn, Ggnbp1, Ggnbp2, Ggt7, Ghitm, Ghr, Ghrh, Gid4, Gid8, Gigyf2, Gin1, Ginm1, Gins1, Gins2, Gins3, Gins4,
Gipc1, Gipr, Git1, Git2, Gja3, Gjc1, Gjd2, Gk, Gk5, Gkap1, Gla, Glb1l, Glcci1, Glce, Gle1, Glg1, Gli1, Gli2, Gli3, Glipr1l1, Glipr2, Glis3, Glmp, Glo1, Glod4,
Glrb, Glrx, Glrx2, Glrx3, Glrx5, Gls, Gls2, Glt28d2, Glt6d2, Gltp, Glud1, Glul, Glyr1, Gm10382, Gm10549, Gm10644, Gm10762, Gm10778, Gm10840, Gm10941, Gm10961, Gm11042, Gm11146, Gm11175, Gm11627,
Gm12258, Gm136, Gm13889, Gm16223, Gm16253, Gm19426, Gm20390, Gm20422, Gm20449, Gm20458, Gm20503, Gm20517, Gm20532, Gm20695, Gm20696, Gm21974, Gm21981, Gm21985, Gm26741, Gm26920, Gm26938, Gm26965, Gm27021, Gm27029, Gm28036,
Gm28043, Gm28044, Gm28047, Gm28051, Gm28539, Gm28557, Gm28778, Gm29394, Gm29427, Gm29609, Gm2a, Gm3625, Gm3646, Gm37240, Gm37988, Gm42791, Gm42878, Gm42957, Gm43517, Gm43552, Gm43720, Gm43738, Gm44503, Gm49342, Gm49486
